Gene signatures from one study
Organism: Homo sapiens
Source: MSigDB 2026.2.Hs, chemical and genetic perturbations
Publication: Mariadason JM et al., PMID 10969808

The short-chain fatty acid butyrate, produced by microbial fermentation of dietary fiber in the large intestine, is a physiological regulator of major pathways of colonic epithelial cell maturation: cell cycle arrest, lineage-specific differentiation, and apoptosis. Microarray analysis of 8,063 sequences demonstrated a complex cascade of reprogramming of SW620 colonic epithelial cells upon treatment with butyrate characterized by the progressive recruitment of gene sets as a function of time. Comparison with the effects of trichostatin A, in conjunction with differences in the kinetics of alteration of histone acetylation induced by butyrate and trichostatin A, identified subsets of induced and repressed genes likely coordinately regulated by altered histone acetylation. The butyrate response was also compared in detail with that of sulindac, a nonsteroidal anti-inflammatory drug with significant chemopreventive activity for colon cancer, and curcumin, a component of mustard and curry structurally and functionally related to sulindac that also has chemopreventive activity. Although gene clusters were identified that showed similar responses to butyrate and sulindac, the data were characterized by the extensive differences in the effects of the two agents. This was striking for functional classes of genes involved in signaling pathways and in cell cycle progression, although butyrate and sulindac induce a similar G0-G1 arrest, elevation of beta-catenin-Tcf signaling, and apoptotic cascade. As regards cell cycle arrest, the underlying mechanism in response to butyrate was most similar to that of the Caco-2 cell line that had spontaneously undergone a G0-G1 arrest and least similar to the G2-M arrest stimulated by curcumin. Thus, high-throughput microarray analysis of gene expression profiles can be used to characterize and distinguish the mechanisms of response of colonic epithelial cells to physiological and pharmacological inducers of cell maturation. This has important implications for characterization of chemopreventive agents and recognition of potential toxicity and synergies. The data bases, gene clusters, and analyses are available at http:// sequence.aecom.yu.edu/genome/.

MARIADASON_REGULATED_BY_HISTONE_ACETYLATION_DN
Cluster 10: genes down-regulated in SW260 cells (colon cancer) by sodium butyrate and TSA with the same kinetics with which each alters the level of histone H4 acetylation. Source: Suppl. File 2: cluster 10.
42 genes: BDP1, CERS2, COL4A2, DCT, DEGS1, FAM193A, FGFR4, FIRRE, GABPA, GAS6, GIT1, GLMN, GTF2IRD1, IGF2BP1, INO80D, INPP5D, KANK1, KLHL42, LUC7L2, MET, MPDU1, MTCH2, MTR, NFKB1-AS1, NRAP, OGDH, OTUD4, PAF1, PAIP2B, PAN3, PCGF3-AS1, RBAK, RNF138, SCCPDH, ST3GAL4, TCF3, TRIM47, TSEN2, UQCRFS1, USF2, ZFX, ZNF449

MARIADASON_REGULATED_BY_HISTONE_ACETYLATION_UP
Cluster 9: genes up-regulated in SW260 cells (colon cancer) by sodium butyrate and TSA with the same kinetics with which each alters the level of histone H4 acetylation. Source: Suppl. File 2: cluster 9.
61 genes: CHMP4B, GAK, NAALADL1, ID2, ZFP36L2, ABCD3, AAMDC, CYB5B, SYNJ1, ESAM, SLC2A2, UBR4, TUSC2, FBH1, DUSP1, SLC25A16, CCN2, CHI3L1, TGM2, DGKQ, ENKD1, RINT1, MYO9B, DNAH17, PRKCD, AFTPH, MBD4, HGD, BCL2L1, GALT, ACAP3, ADSS2, GGT7, NOS3, FNBP4, DSE, MCAM, CYP1B1, RMC1, ARHGEF10, CDKN1C, PDPK1, ID3, GNPTG, RBMS2, DLX4, CORO7, CTNND1, RETSAT, SMARCD3, ISG15, ODF2, ADGRB2, H1-2, NCOA1, SBNO1, GLI3, PPP1R12C, MIR22HG, CALCOCO1, CNKSR1

MARIADASON_RESPONSE_TO_BUTYRATE_CURCUMIN_SULINDAC_TSA_1
Cluster 1: genes up-regulated in SW260 cells (colon cancer) by sodium butyrate, curcumin, sulindac and TSA. Source: Suppl. Fle 2: cluster 1.
8 genes: PLCB4, FOS, MYH9, TMSB4X, MT1E, GRN, SAT1, MT1H

MARIADASON_RESPONSE_TO_BUTYRATE_CURCUMIN_SULINDAC_TSA_2
Cluster 2: genes up-regulated in SW260 cells (colon cancer) by sodium butyrate, curcumin, sulindac and TSA. Source: Suppl. File 2: cluster 2.
8 genes: UBE2V1, PER1, MAP1LC3B, ATP5F1D, VMP1, NEU1, NPC2, ZFP36

MARIADASON_RESPONSE_TO_BUTYRATE_CURCUMIN_SULINDAC_TSA_8
Cluster 8: genes down-regulated in SW260 cells (colon cancer) by sodium butyrate, curcumin, sulindac and TSA. Source: Suppl. File 2: cluster 8.
10 genes: A1CF, CALML4, CREM, HNMT, MTDH, PI4KAP1, PPIL6, SOS2, TBC1D23, ZNF148

MARIADASON_RESPONSE_TO_BUTYRATE_SULINDAC_4
Cluster 4: genes down-regulated in SW260 cells (colon cancer) by sodium butyrate and sulindac. Source: Suppl. File 2: cluster 4.
16 genes: NUCKS1, FES, IL23A, CACNA2D4, SYK, CSDE1, CKAP2, ZNF367, MYB, FAIM, TIMCC, TYMS, PHF10, HMGB1, SRSF8, UBTF

MARIADASON_RESPONSE_TO_BUTYRATE_SULINDAC_6
Cluster 6: genes down-regulated in SW260 cells (colon cancer) by sodium butyrate and sulindac. Source: Supp. File 2: cluster 6.
47 genes: ANP32A, ARID1B, ATP5F1B, CDK5RAP2, CDK6, CHDH, CTDSP1, DANCR, DHX9, EIF4A1, ETS2, GRIN1, HMGB2, HNRNPH1, IFITM2, INPPL1, ITPR2, KHDRBS1, KMT5B, MAPK4, MAZ, MBNL3, MDGA1, MGME1, MLXIP, MSI2, MYB, NAP1L1, NCBP3, NSD2, PCNA, PLCB2, RFX7, RNF180, RPRD2, SCAF11, SESTD1, SLC45A1, SMC2, SORBS2, ST18, STAT2, TIA1, TMPO, TOP2B, TUBB4B, ZNF529

MARIADASON_RESPONSE_TO_CURCUMIN_SULINDAC_5
Cluster 5: genes up-regulated in SW260 cells (colon cancer) by curcumin and sulindac. Source: Suppl. File 2: cluster 5.
23 genes: LAD1, MLH1, ATF4, PCBP2, IFIT1, ACADS, AGO2, XBP1, SMPD1, DNAJA4, TARS1, BTF3, INPP5A, KCNS2, CKS1B, MBTD1, FUS, STC2, XPOT, PSMB5, BCL2L12, ADK, ME1

MARIADASON_RESPONSE_TO_CURCUMIN_SULINDAC_7
Cluster 7: genes up-regulated in SW260 cells (colon cancer) by curcumin and sulindac. Source: Suppl. File 2: cluster 7.
14 genes: BGN, PPP1R8, AGO2, NFKB2, KAT7, NCKAP1, DRAM2, PTGDS, PCBP1, LARP1B, RPL41, ADIRF, TP53, DDX21
